# RCOR1 (REST corepressor 1) (part 1 of 4)

Organism: Homo sapiens
Source: TFLink, small- and large-scale evidence

Targets (14037):
NLGN2, AK1, RAC2, FBXO39, NCOA5, KBTBD6, ANXA3, GPATCH2L, SDHD, CSRP1, TMEM181, PRDM2, AKR1C3, TWF1, TRIM28, SOX5, CENPU, CCNL1, GATA3, TOMM7, CRTAM, BAD, GTF2B, ARHGEF11, DDX5,
IQANK1, LBR, PTCD1, INF2, MZT1, NBAS, CRAT, TLR3, PPP4R3B, ERMAP, BBOX1, CDC20, STPG3, SH3GL3, GTPBP1, HTRA1, ACP2, GPSM3, SDHAF2, BRSK2, INPP1, NR5A1, RNF6, SERINC1, THSD4,
SCFD1, CDH26, POLA1, FOXD3, FBXL13, CDKN2AIP, BMPER, ZNF880, GTF3A, ZMYM3, C3orf85, PRRC2A, AKR1E2, POLK, CHRNA7, UBE2W, NOC4L, ATP8A2, CCDC142, ETHE1, WDR24, VPS37C, MAN1C1, ELSPBP1, B4GALNT1,
OSMR, UCKL1, CT62, LRRC4B, MELTF, NCBP1, ABHD3, EIF3A, NDUFB6, TAB1, PANK4, FDX2, AMIGO2, G2E3, CTBP1, NPDC1, SNAI1, BAX, UBXN6, DNMT3A, VRK3, ALAS2, CD163, MCUR1, OPTN,
ZNF665, SMUG1, XPNPEP1, SUMO2, RBM24, ZNF782, TYROBP, SEMA3B, MED15, PIGB, ARHGEF40, VEGFC, TSLP, IRGC, AP5B1, ZMPSTE24, MTURN, CAGE1, OST4, RPL13A, MYO9A, ST14, KANSL3, DGUOK, AIMP1,
NOL4L, PCM1, CASD1, PRDX6, CCL8, RALGDS, CLMP, CELA2B, KDM6A, KYAT1, TENM2, SENP7, ZNF473, BZW2, N4BP1, BCORL1, SNAP29, NXPH4, LDLRAD1, EIF5A, NT5DC3, APLP2, PUS1, FSD1, SMYD5,
CACNA1A, HOMER1, PSPC1, BCDIN3D, COL4A6, CYP3A4, VPS4A, GTF2A2, HPCAL4, NAA10, TCF12, ZNF93, DEPDC5, VMA12, PHYHD1, RAD50, ITGB3BP, LCMT2, LAPTM5, ARHGAP27, FOXL1, RAP1A, PGS1, KCTD13, FAM194C,
COMT, ST3GAL2, LAMP1, PLXDC1, POPDC1, HSP90AB1, STMP1, TMEM275, TMEM14A, DAGLB, FZD8, PPP5C, RANBP10, TFDP2, AXL, ERGIC3, USHBP1, PDE6A, ZNF79, RPS20, L3MBTL3, SLC9A5, ATXN7L3B, ASB8, PNPO,
NOTCH2NLA, SPRY3, RNF34, MAPK8IP1, TMIGD2, ZNF775, ZNF805, RELN, NETO2, MSANTD3, USH1C, POLR1D, ZFHX3, ADAM19, ADIPOR1, CHD4, FAM114A1, RECQL, RAP1B, OPA3, TTLL5, TMSB4X, TBC1D23, TXNRD3, SUSD1,
ASAH1, LPIN1, PMEPA1, MCM8, POLD3, PROP1, LRP5L, GABPB1, SLC22A4, CCDC33, GPNMB, LDLRAD4, FKBP1A, ATP13A2, KBTBD3, FAM32A, RBPMS, IGLV2-33, MYH9, DUSP16, C2CD4A, RNF151, FRMD4B, CCNG2, FAXC,
THAP8, CCDC106, HECTD3, SLC13A4, MGAT5B, SCLY, AFG1L, MRPS6, FBXO9, CD320, TBP, ZNF337, NEK6, NDUFA6, SHCBP1L, UBE2QL1, NMU, MICOS10-NBL1, BCAS4, USP54, CRB2, TSPAN33, MEGF8, FSCN1, NOL7,
ZSCAN12, RGS17, LSM5, MRC2, DEDD, VNN3P, VIRMA, KIF15, SH2D6, SUPT3H, TESK2, LYRM7, STON1, VCP, CEP68, SERPINB8, ENTR1, IZUMO4, FGL1, MBOAT7, TIGD5, MISP, CYB5R5, MKNK2, TMEM185A,
IDE, CCDC167, CSRP2, PSRC1, FICD, PLEKHA3, ATP5F1C, ARFGAP3, MGP, NPEPL1, DNAH14, DPH2, COX6B1, PPM1F, CGB3, DDX23, RPL3, DMBX1, CPNE5, GDF5, SMAGP, ABCA8, B3GALNT2, IFT80, KLHL40,
MEF2A, NAP1L5, SELENBP1, UPB1, RRP1, B3GNT6, STK32C, ZNF367, VPS35L, TANGO6, HOXD10, BRAF, STAR, CHTF8, BBC3, B3GALT4, STMN2, SSH1, BCL2, ZDHHC2, VPS37A, GPR37L1, CRIPT, CPNE7, SAMD8,
PGRMC2, ACOX2, S1PR2, HBS1L, PLS1, NBPF9, CCDC184, EIF3H, WASF1, LRRC47, DMRTC2, POLD2, PAQR4, RNF38, RGS3, NCBP3, CPAP, MUC12, ZNF71, RIF1, SHISA5, MTDH, ARHGEF18, CARD11, BRCA1,
TDRD7, PEX13, EXTL2, SP3, TSSK6, EML2, BMP7, ZNF229, ABHD10, ZNF181, LYPD1, ROM1, FUNDC2, SSBP1, HNRNPUL2, SSX2IP, ARCN1, RPAIN, PPM1G, GRHPR, A4GALT, B4GALNT3, RAB35, AAMDC, ZEB2,
TMEM45A, RCN2, TESK1, CLPTM1L, ZNF501, TMEM132B, PDZD7, SPSB3, HECTD4, POFUT2, FGF19, IST1, RAD54L2, RUNX1, ZNF136, PSIP1, GAB2, MINPP1, MARCOL, TMCC1, MFSD1, CSNK1D, UQCRH, LITAFD, TMEM269,
LACTB2, GGA1, SRXN1, MARVELD3, AKR1B1, MRPS14, PDIA3, CENPI, NLRP12, LIPC, BICD2, ELL, AFG2A, ERO1A, IRAK1, COG6, HBE1, HIVEP2, FGF2, UFM1, USP18, UGGT2, ARF5, IFT70B, HEBP2,
ULBP3, PNN, NSG2, SLC1A5, LSG1, SLC66A2, TIPARP, KRIT1, SDF2L1, RASSF5, ARID3B, ANTXRL, SPMIP4, UQCRC1, MYO19, SDR16C5, SPINDOC, RHOBTB2, ENTPD7, LAGE3, ANKRD9, KISS1R, CENPW, NECTIN3, MRRF,
CSF1R, ART1, ZCCHC24, RFX2, TSNARE1, XK, RAD51, CLCA2, NALCN, TAF2, DBF4B, STX16, ARSA, RBM41, CBLN3, CFAP276, POLG2, ERLIN1, MRPL35, PDE9A, PCOLCE, FAM50A, TMEM43, SVEP1, PIK3IP1,
PLLP, SIM2, NUMB, IQCN, IPO9, GCA, GOLPH3L, HIPK2, PIGU, ATP6V1B1, RWDD2A, NXPE3, NTN3, HNF4G, ASB2, CADM1, BTG3, HDAC4, WDR18, CAPS2, C1orf232, CPSF2, OGT, TEPSIN, INIP,
ANGEL1, RASGRF1, TIMM44, ARSD, NTPCR, FGD4, TMEM200A, F2R, FLAD1, DKC1, PSMD9, EZR, HSF4, VAV2, FANCB, TRIM16L, WDFY1, TEX19, IL16, SPATA7, ZBTB14, ZNF773, HSP90B1, ZNF445, FGF16,
LEF1, DDRGK1, UNC5CL, BTBD3, WAC, ENSA, DKK4, TNFRSF21, MLLT3, CXXC5, HNRNPM, RPL36A, TACSTD2, C4BPB, ADI1, OLR1, NUPR1, MGMT, NINJ2, PTGER4, MAPT, MYOM2, MBP, TENT5B, TXNDC2,
CAB39L, SNRNP25, MAP2K6, OTULIN, GYS1, IGLV3-21, ZNF785, IL18RAP, RPH3AL, TXK, IGLV11-55, UQCRQ, UBA6, IRS1, PEX11B, GATM, EPM2AIP1, SPOPL, CASP3, C3orf38, SPC24, PAEP, ZNF141, ROCK1, BORA,
ATF4, CDC14B, TRAPPC14, PARS2, CELF2, MYBBP1A, ANAPC15, VPS9D1, HYAL2, ADIPOQ, NDUFA2, LILRB1, RAD9B, IFT54, NXF1, RASSF8, POLQ, ETFB, DEPDC1, SNAP47, RASSF1, LBH, MBTD1, STIP1, MRPS17,
SGSM2, HOXB9, TERF2, CFAP43, RTKN, SF3A2, SUPT7L, NEDD4L, GRIA1, RTP1, ADGRF5, UBE2M, NUP155, LRCH3, ZNF398, VPS25, NIPA2, ASB3, IFNAR1, PRAME, VARS1, DYNLT1, LRRC27, CCDC69, C20orf141,
SECISBP2L, MSRB2, SLC39A4, RPS13, C1orf52, GATAD2A, SPIRE1, CCR3, CYBRD1, TLCD4, HOOK2, ADRA1A, SMIM3, VRK2, ITPKB, RBM19, PTBP1, GLO1, DEF6, IER3, PIM1, CCNT2, YBX1, FOSB, PYROXD1,
NLRP2, FAM24B, RBX1, FAM167A, CSF2, PGBD1, INTU, BBS12, NPNT, ZNF730, NUDT19, METTL18, CXCR1, TNPO1, MCIDAS, AKAP3, ADCY3, VTI1A, SDC3, TAF12, GPN1, ADAMTSL5, RAB22A, TCEANC2, PSKH2,
TLNRD1, MTHFD1, SLC25A4, PHRF1, ZNF286B, ZBTB8A, TRIM6, SRA1, CLIC4, EXOSC4, ACO1, SNRNP70, NFYC, CFAP73, KLHL18, TTC21B, TEX15, BTN2A2, NFXL1, COASY, ABHD15, KRT33A, ZNF681, ZNF18, ABCA12,
ACTR2, TMEM198, MATK, NATD1, MYCT1, POGZ, CPLANE1, RSU1, ELK1, SQSTM1, AP3D1, CDC123, MCM10, MAFB, USP1, HEPH, NDUFC1, RNPEP, SRRM2, TMEM14C, PACS2, DDR1, EFHC2, TCEAL8, PIP4K2B,
ACSF2, ACTG1, REX1BD, SYNPO, TFB1M, SLC5A2, ARL1, TMEM223, ERMARD, WDR37, GRK6, ZSWIM3, CHKA, UQCR11, CHD1L, TRIM52, APOE, XIRP1, MOGAT2, SOWAHD, CNGA1, AMMECR1L, PYCR3, CFAP58, ANKMY2,
RPS5, SAR1B, MAP3K7CL, TUBB8, MYLIP, RPS4Y1, RNF227, ZBTB48, DIRAS2, CNOT9, RAB4A, HEXB, NUDT6, NT5C, IFT52, PGPEP1, SLITRK6, DYNLL1, IER5, TGFBR1, SHC2, DACH1, SPTBN1, SPTY2D1, KIAA0040,
SLC17A2, OSGEPL1, TNIP2, INHBE, FERMT2, CRBN, ACVR1, BPIFB2, COX8C, ADM, ZYX, TMEM101, FAM107A, EEIG1, TP53BP1, SASH1, MTRFR, MORN3, YIF1B, CFAP36, RAB3IL1, ERCC3, H2AC11, PM20D1, IL2,
IL1RAP, COQ8B, ARHGAP28, GSTM3, SLC4A1AP, PSD4, SAXO2, GRK5, CIC, AGGF1, LPCAT2, SLC25A15, SLC29A2, NDUFA9, CIMIP6, SLC9A7, TICAM1, GTSF1, TMPRSS11F, MOSMO, ADGRF1, TECR, MR1, DSCC1, MGAT2,
P2RY13, MYEOV, VAV1, TMEM190, ERBB4, RSPH1, RAB4B, GRPR, SBNO2, PDZD9, METTL25, PANX2, ZNF70, LNPK, LOC441493, MIER1, MYCN, TNFRSF19, CAMK2D, SPATA20, ZNF17, NOL8, LYPLA2, TAOK2, TCF15,
CIBAR2, COL1A1, ARHGDIA, MARCHF5, ZNF688, XPO1, ZNF548, HARS2, SLC25A6, TMEM196, RNF167, RAB21, CEP57L1, KCNMB3, TRAPPC12, SPATA17, CHGA, PRICKLE1, TMED5, DNMBP, SLC51B, ABL1, JRKL, RBMS1, DIO2,
EXD3, CEP85, POLM, FKBP7, BAALC, LAMP3, GABBR2, HID1, UROS, AK2, RAPGEF3, ETV5, STRN, MYOT, PSAT1, ZNF221, RETSAT, CENPS, CLUL1, LCMT1, FAM222B, MCM3AP, ATXN2, FOXF1, SHC1,
OSBPL1A, BRWD3, MAN2B1, ALOX12B, FKBP2, CYB5D2, PYY, PIGBOS1, HSPB6, ENAH, BCL2L1, MPND, NFIB, PRR15L, TNNC2, MEGF9, VTI1B, ZNF180, PRMT2, TIMELESS, CLDN3, CX3CL1, ZNF286A, MTIF3, PHF19,
TUBE1, TMEM170A, LRRC37A3, FUT4, TRAPPC6B, SNAP25, LDHA, SPINK2, ANKIB1, PRPS1, UNC119, UMPS, NPR1, SLC25A11, PURB, GBA2, TAF6, YAP1, ATP8B3, THEM5, FGF5, EEIG2, NIN, HDAC10, TPPP3,
INMT, IWS1, TM9SF1, LRRC40, TBX6, TSLIG2, HOXA4, ARHGEF19, CHST12, BAIAP2, GPAA1, PDE5A, CWF19L1, NRBF2, TMED8, KIAA1191, UFSP2, ADARB1, PHOX2A, UPK1A, S100A6, UBR4, VPS18, TEX30, ZNF738,
FXYD3, GPR84, AP2M1, PDE4B, CDCP1, MRAS, REPS1, TSC22D1, MRPL10, ZBTB11, AHCY, RPL14, VASP, NLE1, HOXA1, SUSD6, ZBBX, SNX22, MCAT, WDR46, ZFP41, SUN2, CIBAR1, ZBTB43, ARL6IP1,
CPT2, SLC35F2, SLC25A16, SAP18, LDLRAD2, ATL1, DKK3, PREP, SIGLEC1, SLC30A1, P4HA3, MS4A4E, DGCR8, DUS1L, SERTAD2, KCNJ6, WDR48, EIF5, YIPF5, NPPB, ADRM1, C10orf90, SF3A3, GRM3, UBE2B,
NFKBIA, NUP62CL, DR1, XPC, IL27RA, CAPZA2, RORC, SLC6A9, SUB1, ZNF836, ADAM23, PAF1, CASC3, VPS11, XRCC1, ZNF589, PABPN1, LMNTD2, FAS, CDC42BPB, HLCS, SYF2, IL5, C14orf93, HAX1,
USP34, NEK10, FBLN2, FREM2, TEP1, NKD1, RILPL1, FERRY3, RLN3, ZWINT, FADS1, NCKIPSD, SLC35A1, SHISA7, EPS8, CIMAP3, PLCD1, NMT1, PIP5K1C, ZNF260, TMEM218, FGF21, STH, LIAT1, YWHAG,
TMSB15B, RBM5, KIF21B, EDEM2, NDRG2, LMBR1L, ITPRIPL2, POFUT3, ARL5C, MRPL28, DPP7, ELOF1, VAMP1, IFT140, CCDC148, LY6E, SCYGR1, IL25, LMLN, MYADM, C1orf21, FAF2, JAM3, LAMB4, AAAS,
GPR21, LIPT1, SYN2, KIF18B, NAA25, CGRRF1, BTF3L4, CGB7, PRKX, PRIMPOL, FBXW2, EPHA6, ZMAT5, SEMA5B, GPATCH11, TRGJP, CIMIP2C, EVPL, MYBL2, FIRRM, VSTM5, ZNF774, SLC5A9, ATG5, RAD51B,
ADPRS, FFAR3, HHIP, NEURL1B, DNAJC11, NMNAT3, DACT3, EHD3, VPS37D, SRP68, TSNAX, COLGALT2, PAK1IP1, NDRG1, FBXO17, AJAP1, UBE2C, GLRX, STXBP3, SERTM2, GADD45G, CUZD1, NOL12, SH2D1B, SDC1,
SPRR2E, RTCB, SKIC3, TMEM120B, DAND5, CXCL8, KRABD4, PPP1R35, ELP3, CA14, CCNB1, CCZ1B, SLU7, RSRP1, BNIP3L, PSTK, DLG5, AJUBA, VWC2L, ASB6, CALCRL, C4orf46, PCDH10, LRRC45, SLC1A1,
B4GALT3, STIM2, EIF2B5, RTL6, RAB30, FGF22, FMN1, ISCU, BCAR3, FUBP1, G3BP1, GDPD5, TNIK, TRIM23, MKI67, RABIF, SEPSECS, PGAP3, TLE4, KCTD2, CRACD, PIK3C3, CCNY, TUBAL3, SSRP1,
IBA57, FPGT, DNASE2, STX1A, OLIG1, SOD1, THBS3, FPGS, USP14, CEP44, TPM4, MRPL48, BNIP3, SCRT1, FAM20B, VGF, ITGA5, HSD17B6, OSCAR, TMEM151A, ATP6V1G2, PRSS27, LRRC71, PRKCQ, LYPD5,
CRADD, RCAN2, FCRL6, S100PBP, COL17A1, DPEP1, KIF3C, LAMA4, IKBKG, KLHL25, BORCS5, LMAN2L, DTYMK, NRM, TNIP1, NSMCE2, SOCS2, NAPG, B3GALT6, PRMT6, DAD1, CNGB1, ABCC2, ZNF134, SLC4A1,
PCSK9, CERS2, RAPGEF6, PLAGL2, DUSP14, ZMIZ2, HNRNPL, NEU1, STK17B, SLC6A1, CNTLN, BHLHE22, GARNL3, CCDC152, SMARCB1, PAX8, NDUFA12, SAV1, A1BG, ATP2A2, CSH1, SH3BP1, WFDC11, AKR7A3, AAK1,
GTF3C4, IQUB, FAM111B, USP46, GMFB, TLR1, KRT8, ATXN10, CD99, PKM, ZDHHC5, PFN3, HTR5A, PLXNC1, HES2, SCIN, MRPL27, THPO, ZCCHC9, GRPEL1, PLXDC2, COL5A3, GFUS, EAF2, DNAJB11,
POLG, CTSB, ARL3, TAF1A, DENND1B, HSBP1L1, BBS10, SLK, OSGIN1, TBR1, CFAP141, ARL4D, KRT4, DNAAF10, NKX3-2, TRMT5, GNAQ, APLP1, RAB6A, RIC3, CDK5, MTCL3, SEC22B, FMO4, SCAI,
MAST2, ATP5MC1, RAB29, BOLA1, CCNI, ARAF, NFE2L3, CCDC192, SH2D3C, TANGO2, PTPMT1, ZNF629, TRUB2, CCPG1, NPPA, SDE2, FBXL14, DNAH11, SOX18, NANS, KCNH7, KRT13, NSMCE1, PPP1R37, LRRC58,
DAZAP2, PIGN, PITPNA, TRAV13-1, NRROS, P4HB, PPP3CB, PMM1, SLC60A1, RSBN1, GNL1, SAXO1, TRIO, TMEM203, DNAJC2, AQP1, CYBA, SPATS1, SEC22A, VCPIP1, INTS8, DPH1, IRF2BPL, DEXI, SUV39H2,
SPIN4, TEX9, SLC25A43, CFLAR, MAP3K10, TSPOAP1, XXYLT1, MRPL39, RFPL2, SGO1, NAGPA, PARP14, ENTPD3, MAP2K7, MSMB, LZTS3, ITFG1, MBIP, PICK1, NME6, TMEM39A, ZNF839, GAS2, C5orf46, PAPLN,
ZNF691, CRTC3, DDX24, CYP2R1, REM1, CTNNBIP1, WASF2, EMC1, ADCK2, ZKSCAN7, ENC1, SYNGR4, EMCN, BICDL2, SP100, FLVCR2, ITK, CNPY4, GRIFIN, HMBS, TMEM253, KRABD3, GPR155, PPP1R27, MAN1B1,
FAM25C, ICAM4, AGO2, PHLDB3, CBARP, DHFR, KCNS1, TRA2B, SEPTIN11, FGFR1, TAF4, PPM1E, TMEM169, SLC4A5, NDUFAF1, AMZ2, GSAP, RTN4R, NRK, RIPK4, DLAT, SLC25A27, PCP4, IKBIP, PTRH1,
ZNF793, ZNF511-PRAP1, DGAT1, ZNF597, AQP5, ACYP1, TMBIM1, WEE1, ZNF114, INSYN1, ZNF540, PNPLA8, PHACTR4, SUPT6H, FOXQ1, CKS1B, COQ10B, PBX2, BAG5, IGLV1-44, POC1B, CDC50B, JAML, STAT5B, FANCI,
KCNIP2, GLYR1, ZNF804A, NLRP1, ATF7IP2, POU3F2, CYP20A1, CEP250, ITGAE, DTWD1, CDKL5, SYNJ2BP, DIPK2A, GNG5, MORN1, H1-1, GTF3C1, BAZ2A, GNAI2, INPP4B, MFAP3, STXBP5, KIF1B, HDHD5, KLHL5,
PANK3, MUTYH, PRUNE2, NABP2, PMCH, KCNA7, CCDC124, ALDH7A1, UBTD2, ASAP3, SAXO6, MSL3, UCP3, APOA1, ITPR1, WDR90, CTSD, DPAGT1, SLC5A1, CDON, CSTB, NAPEPLD, PFAS, PPT2, TMEFF2,
GSTZ1, APOBEC3D, CNTN2, KPLCE, MTERF2, AIFM1, EPHX3, ANO9, CARD17P, ADAM11, NAT8, TMEM61, FNBP4, ZNF621, HAND2, SLC25A33, ZC3HAV1, TTC8, UTP15, KYAT3, SHANK1, KCNK13, ABCC4, C8orf44, C9orf78,
KIAA0753, UNC80, RFTN1, TUT1, GBA1, SLC30A9, EPHX4, UTP18, CEBPB, WDR43, BUD13, IL1RN, CORO1B, FBXO48, UMAD1, LSM11, RDH11, RPUSD1, SH2D2A, GSTP1, PRR3, MGAT1, HSF2BP, TAPBPL, TRGV3,
CCR5, NEIL1, ZNF117, R3HDML, RNF126, ECSIT, ATP2C1, HECTD1, USP51, ZFAT, TSHZ2, RPN2, HRH1, DLK2, GSDMC, ZNF461, SNRPB2, CD52, LRRC32, GFM1, LRFN2, NSUN5, MYZAP, PYGO1, PSMB3,
ZSCAN10, C19orf84, MUC15, ZBTB32, ARMH4, SHFL, TMEM71, LRRC2, FHIP1B, RLIM, STAG2, ARMCX4, CAV1, ALOX15B, SH2B1, MKRN3, ARTN, TBC1D14, PLEKHA7, EZH1, MAGEF1, OTUD5, SMARCAL1, PNPLA4, FHIT,
EXOC1L, PCMT1, CSMD2, MIGA1, TFPI2, PROSER3, PTPN9, MEIS2, MTOR, RSAD2, CFAP251, CA2, SIN3B, FBF1, FEM1C, SLC6A12, C1QL1, GPRIN1, APOBEC3B, AAMP, PM20D2, BAK1, BTN2A1, HAUS7, ING3,
VPS33B, IMPDH1, ARHGAP8, SPRTN, ANKRD62, PLK3, SUCLG2, NUCKS1, RALGPS1, TMED4, BRPF3, UBA2, ZNF593, RPS24, PRUNE1, ZBTB7B, KLK12, TMOD1, SLC24A4, C3orf86P, DEMA1, RPS19, ZNF644, SP4, WDR54,
PIK3R3, ELP4, RHOB, BSPRY, FAM151B, EPHB3, CADPS2, ASPG, F12, GPATCH3, SHQ1, ZSCAN9, TSPAN15, VCPKMT, RBM28, SKA1, TBC1D22A, ZNF430, NDUFS3, SVIP, VGLL4, ZNF532, ZFAND1, TBX10, NNMT,
ZNF214, ZNF3, STAT5A, CYB561A3, C5orf24, CYP17A1, DCAF17, GPR35, STX10, LAMC2, COL25A1, ELOVL6, DDX31, MME, SGSM3, ODF4, CAPG, NDUFS2, ZBTB35, PROB1, TRPS1, TCP10L, NRG2, CCDC82, EFCAB7,
OAF, CSK, MT1X, ZNF695, FUT6, NID1, FOSL1, TM4SF1, CCNP, MBLAC2, TRBV5-7, KCNH8, OGG1, HHIPL2, C6orf47, FRK, TP53BP2, MET, PHC2, ANKRD33B, PDE11A, LIN52, PLEKHH2, ZSCAN26, AP5S1,
CDKL1, PAPSS2, ZSCAN30, FAM110C, CNTN3, LRRTM3, TULP4, CLDN15, NIP7, SMARCC2, ZNF674, SNX29, NUDT22, ACOT13, TRIM63, RPIA, CYP2W1, SNRNP27, FARS2, GEMIN6, FBXO46, CWC15, FBXO44, CLASP2, NFIL3,
FRS3, MAF1, ZMYND15, CKAP5, PLA2G4E, NCOA7, CCDC71L, SHKBP1, UMODL1, ACBD6, SCNM1, ANKH, LIG3, KDM2A, CCDC50, PAX5, COQ5, EIF2S2, LIMA1, LHFPL1, CDH2, CEP128, NFKBID, CEP164, MGST1,
ZNF485, CBLC, VAMP5, BCAT1, ALK, RNF13, JRK, XKR6, RSL24D1, CCNT1, LY6G5C, SEMA3E, BMAL1, AUTS2, UPF1, RAI1, RUVBL2, SKIC8, EFNB1, CCDC107, PCSK1N, CDK1, TIRAP, TENM4, RNF19A,
PIGY, JTB, UBE2I, MIOX, CYP51A1, CERKL, NAA35, TRPV2, PRDM15, STMN4, LLPH, EIF4A2, AP1AR, TMEM250, WHAMM, UQCC5, PLAG1, CACNB4, RFPL4B, SARNP, C5AR1, RUSC1, SPATS2, CFAP74, MXD4,
HUNK, CD59, ZMYND8, ISOC2, GGPS1, BTBD8, PRKDC, ASPNAT, FLYWCH2, C2CD3, CYTH4, ZNF491, ESYT1, ZPR1, ANAPC1, RCBTB2, MYO6, PPFIA4, STT3B, IQCB1, MATR3, PLCH1, CLIP3, TECPR2, MCAM,
SLC9B2, IFT46, ITGA9, MCRS1, MB, HPX, MRPS22, NCCRP1, ENY2, RP1L1, PCSK4, KAT6B, METTL27, CNGA4, GEM, MICU3, CCDC28B, ADORA3, ZFYVE21, STXBP4, NEK5, SIGLECL1, SIAE, PPT1, OSBPL7,
OXLD1, DDAH2, PAWR, ATAT1, L1TD1, SERPINB1, ZNF451, ACP3, LGALS1, RASD1, GNAL, SCAND3, LYN, ZNF585B, CNPY1, MTMR7, IKZF2, ZNF529, IFIT2, URM1, GVQW3, SOS2, PRSS16, RASGRP4, COA5,
ATG2A, CASP8, MRPS35, ITGB4, RAB40C, TNFRSF12A, ZKSCAN1, CEP83, DRC7, MPP7, ETV4, TMED3, RUFY4, MYO1A, P4HA1, TMEM131L, SUSD4, INPP5K, SPDL1, CCDC174, ZNF565, WNT10A, SMARCD2, AHSA1, CDC45,
FAM156A, HYOU1, SCFD2, PNPLA6, KNOP1, SELENOS, RELL1, PRDX1, NSL1, NBPF26, SSR2, CALB2, FETUB, SFTA2, MINDY3, TMEM63A, DSC3, PSMD5, PAK6, GSTM4, RPF2, PALD1, DHX30, CRIM1, CEP135,
DBP, PACSIN3, FOXRED1, ZDHHC21, NFIC, VMO1, TSPAN18, NACA, TCN1, TMPRSS6, MOK, SEPHS1, MTREX, VMA22, STPG2, ZNF616, DALRD3, RAB32, LUC7L3, TRNT1, PGAM5, MAK, PLCG2, RBBP7, DOLPP1,
ALDH1A1, KCNC4, KIF22, PEX6, LARP4, YWHAZ, LANCL1, MICAL3, SLFN12L, POC5, FKBPL, NPTXR, CST9, METTL8, DDX54, NCALD, FSTL1, DCP1A, EIF4E3, DGKA, MACIR, NISCH, TGS1, WNK2, PSENEN,
IGFBPL1, NFATC3, AQP8, PLEKHA8, PPP2R5D, ZNF536, SCGB1A1, ART5, SGPP1, ARID1B, SUN1, H2AZ2, PRELID3B, TSEN54, ZNF414, DNAAF6, TMEM232, ANKRD26, MATN2, KREMEN2, CLTC, GARIN4, CLYBL, PKP3, MYBPH,
DLD, VPS26B, RPP14, SLC4A9, GPC2, MRM1, PDXK, PGP, ITGA4, POMGNT1, PLD1, PHKG1, UBE2L3, CLCN3, TMEM245, EREG, MSGN1, DSC2, DLG3, PDIA4, RAB9A, MIF, CPNE2, CACNA2D3, PIM2,
SNX14, KCTD12, MON1B, HPSE, C9orf43, DTNA, UBE2J2, SELPLG, FAIM, CLK1, DUSP26, ATP8A1, GALP, FADD, C6orf52, ZNF550, TRAK2, DYM, OARD1, RBBP5, TSR3, FLOT2, AQP2, BRICD5, ANXA9,
C17orf100, SLC6A3, CFAP410, RADIL, GOT2, ABCD4, SPATA4, FBXL16, RER1, ISLR2, ZEB1, USP8, COX19, CLN3, KCNG1, BIRC7, ETAA1, ANKRD65, WWTR1, SCAF8, CTCFL, PRR11, RBM20, GRHL1, PFDN6,
TOP3A, TMEM147, MBD2, ARPC1A, FIP1L1, RGS14, SCUBE2, S100A11, GBX2, LRRC42, H2AC4, LRRC75B, CDAN1, WSCD1, EXOSC1, SUN5, CETN2, PMVK, LZTS2, UNC13A, ISCA2, UBQLN2, ZNF12, TRAPPC11, SERINC4,
FGFR4, LAMTOR1, CCT6A, PRKACB, BAMBI, CYB561D2, TRIP13, FKTN, ADH5, SPDYA, CDH15, ARPC2, GPR17, AIRIM, RAN, MAGI2, DNAAF3, METTL13, ZNF781, CC2D1A, TTC27, TRIP4, HBQ1, PTPN21, ANXA7,
ATP6V0C, SENP1, ZC3HAV1L, SAMD11, PPIB, SCCPDH, HERC1, CABCOCO1, CREBZF, SGPL1, ZNF627, RUVBL1, SIKE1, NDUFS4, RS1, ADAMTS18, CHRNA3, VPS13C, C12orf42, EMC8, ETF1, TMEM70, PRMT5, ANKRD39, MLH3,
RUBCN, LHFPL6, RNF208, PFDN1, CAMK2N1, WDR44, SLC12A2, AHCTF1, OPHN1, SERPINB13, EPO, C16orf95, SCAMP4, SVOPL, ZFAND3, SNX5, NXT2, DNAI7, ARL5B, LOXL3, DAB2IP, TTC12, PANX1, DCHS1, SLC4A11,
NDUFA13, TIGD7, FAM187A, C2orf69, ALG2, GALNT7, MBOAT2, PLSCR3, CFAP91, CDC42, PIPOX, IRS2, IGLV1-51, ABTB3, PLEKHA1, DUSP7, WDR83OS, CDK15, SOHLH2, VAX2, HS1BP3, BBS4, EPHA2, GON7, TSFM,
ESF1, CD55, ALDH1L2, GLYATL2, SLC23A1, SERPINA1, KLHL17, TWF2, RHBDD1, HOMEZ, KCNH5, BAHCC1, R3HDM1, KCNH1, PPM1K, BCL6B, CCT7, PROSER2, TMEM265, RXRB, PTGER2, GPATCH2, SCAMP3, SEMA6A, PPIL6,
IFI27, SURF6, CLSTN1, CHRND, CUL4A, MTFR1, PIGP, ATP5F1B, SLC16A1, EIF2AK1, PKMYT1, WIPF2, PLCB4, INMT-MINDY4, NRIP3, INSM2, CYGB, ETV1, TRBV20-1, ANKRD22, KRT17, CXCR6, NCKAP5, MFSD2B, ZSWIM1,
QTGAL, CLEC2D, PTCH1, BNC2, RBM12B, ZNF827, SLC25A44, GULP1, RAB8B, ZNF443, CCIN, ZNF571, MAP4K4, ESR1, CNOT8, NYAP1, SELL, SSR1, TEDC1, WASL, COMMD2, FA2H, WFDC1, THAP12, PHB2,
CATSPERD, MYO1F, ACTL9, TPM1, LRRFIP2, RENBP, DCT, TAS1R1, URB2, CDS2, FKBP5, EIF3F, TMEM42, PDZD8, HCCS, ATP6V0B, INCENP, ZNF736, TWNK, MRPS18A, TRIM34, KBTBD2, IHO1, PRKCB, SACK1D,
IDH1, PTX3, NOC2L, QRSL1, TPRA1, PLP2, TYSND1, DNAH3, ATF7-NPFF, FGF17, DUSP10, GPX1, TAS2R14, SLC67A2, ANKRD11, ARL15, CDC37L1, SCAMP2, VPS45, ZNF133, DFFA, POMT2, HBD, RNF5, CNPY2,
METTL2A, DEDD2, SLC37A3, FAM25A, SPECC1L, CDCA8, NDUFAF7, SGPP2, HHEX, BRF1, AGAP2, ESAM, RBM45, NCOA1, SYCE1L, TCEANC, PTDSS1, FZD1, ERBB2, FAM53B, LAMP2, FBXO32, GNPNAT1, CSTF3, AFF1,
GAK, RPS6, ZNF83, EFCAB14, SLC9A2, ZNF324, CAPN8, ELOB, NYNRIN, H2BC15, MBD6, C3orf52, PRKAG3, PKP1, RPL19, EIF1, ZNF33B, CEMP1, WDR5, AZI2, RSPH3, DTX4, USP30, RGS18, GRM8,
PTPN6, ALDH5A1, RAD17, GDF1, ZNF655, TNFRSF10D, LPCAT4, ALKBH8, ZNF518A, SLC25A23, CNBD2, KIF4A, MTRF1, COX6A1, CARMIL2, ENTPD4, ZNF672, SFXN2, SMPD2, AKAP17A, IARS2, TP63, TRAJ40, PHLDA3, SLC38A10,
APEX2, LRP11, TAF5, FGD2, ZBED3, ACTL8, XRCC2, RPS18, ZNF579, ADNP2, UBIAD1, UGT1A6, EIF3M, FEM1B, HDAC1, DCUN1D4, CRYBG1, ARNT, RNF41, JUND, TBX2, EARS2, SIRAL1, SNX33, EFHD1,
YJU2B, BCAT2, TXNRD2, STIL, ZNF253, ZNF670, CDK6, TEX14, DUXB, TLCD3B, ZNF721, ZNF410, DAGLA, CLDN6, REPIN1, GSX2, IRF2BP2, COPS6, SLC7A5, ZNF524, KLF2, MFNG, EYS, LDAH, AOC1,
TSPAN3, CASK, MAMSTR, CEPT1, KIFC1, IPO13, DHTKD1, CLOCK, TSC22D4, ARPC5, DKFZp434P228, C14orf39, BAG2, INTS13, DMPK, PRG2, ALOX12, CDADC1, ZBED1, ANXA4, VEZT, TPD52, WDR36, ACAP2, CD79A,
SIRT2, SMC5, GLCCI1, HECW2, MEIOC, CCDC137, PRPF31, PPP1R7, SREBF1, DDC, VIT, ADORA2B, PPP4C, CTSZ, SEMA5A, TNNT1, ERLIN2, SMCO4, VPS13D, PRRT4, SIGMAR1, DUSP23, HMGN2, GPR39, ZMYND12,
P2RX7, NGLY1, AKR7A2, COL7A1, SPARC, ATF3, RFX8, ZNF846, ANP32E, ZNF668, SCO2, COCH, MPDZ, CHP2, TNRC18, RAB23, PRRC2B, TBC1D4, CLCN2, FRMD5, CRABP2, TRIM6-TRIM34, SPATA24, UBE2D2, LRRC56,
TXNDC16, ESYT2, SREBF2, NOD1, CPA6, MDP1, RTL10, PRKD3, SH3GLB2, PRPF38A, BECN1, FBXL19, ZFYVE28, NAA16, MYBPHL, FAM120C, SGK3, FAM89A, CNOT1, ALG9, TSTD1, HS6ST1, CACNA1C, ZRANB1, ALDH16A1,
VAT1L, UBP1, FAM53C, EIF4B, RNF217, CPQ, CCDC88A, G6PD, ENOX1, TP53INP1, GLIS1, C8orf88, HMG20B, ANKS1B, LAT2, MTMR2, SLC38A8, CAMK1D, SPINK4, CHRM3, TUBB, POU4F2, GGNBP2, TMC5, TUBB2B,
UNG, CD3E, NARF, KBTBD4, DNAJB2, DYNLRB1, CSF3, CAMKMT, ST8SIA2, MARCHF2, ROCK2, RABGGTB, RC3H1, SBSN, SERPINA10, FARP1, DENR, PPHLN1, ARL14EP, RALGPS2, C22orf39, TGM2, RPS6KA2, PRMT7, IFIT5,
ZNF234, TRIM11, DPY19L1, ALKBH6, DYRK2, DNAJA2, CCDC8, TXNDC11, HNRNPH2, MNAT1, CDK5RAP3, FYCO1, ANAPC7, MYOM3, ERCC6L, NAPRT, JKAMP, MTM1, SMIM12, PER1, ADGRF4, LMCD1, ZBTB18, NBDY, ADAMTS3,
ZWILCH, MCM2, CTHRC1, WDFY4, TMTC4, SLC7A7, CACNA1D, HEMK1, SLC35E3, TM4SF19, SLC9B1, CHMP3, LRPAP1, TBC1D17, H1-4, ADGRL2, TUBGCP6, CAPN12, NIT1, NUDT16L1, TMEM160, CCNE2, ANKRD33, SH3BGR, PDCD6,
EVI2B, SLC2A6, RRP36, HCRTR1, MAP1S, RPP21, SMARCAD1, TSEN34, GPAM, DOCK11, HDHD3, TLX3, RFX1, KIRREL1, PHGR1, EXOC8, CIAPIN1, RBFOX3, PDP1, UPF3A, GPR19, SLCO2B1, H2BC26, ANKRD44, IQCK,
ZNF747, CIPC, LRRTM1, COQ10A, GMPPB, DDB1, UTRN, PELO, NCK1, PIP4P1, FAT4, TAL1, RBL1, ARL6, PARP4, ABTB1, KCNJ12, GPR37, NCKAP1, DPY19L3, POLDIP3, BTBD10, FCHO1, ARL8B, SVBP,
ACVR1C, ZNF14, PREX1, TIMM50, PPM1L, ADO, GJB2, SRSF3, LAMA3, TOMM6, ZBTB7C, NOVA2, FNDC3A, CYP2S1, KCNQ2, PRAM1, TPR, KCNH4, GIPC2, NOP58, PDLIM2, WDR11, BLNK, SPINK5, FOXN3,
BABAM1, DEFB124, MOCS1, C2CD4D, PLAAT4, SELENON, HS3ST2, IL10RB, FUS, DZANK1, CIDEB, BAP18, CACNA2D1, TRIM13, RFWD3, NDUFV2, DHX36, HIF3A, DDIT3, PARD6A, SKP1, MAPK3, GPR173, FBXO31, YAE1,
SELENOP, STK11, TRPM7, DCTN5, SETD7, FTCDNL1, WNT2, GK5, TIGIT, KEAP1, PNLIPRP3, GATA2, HERC3, JMJD8, MTG1, ARHGAP40, ADCYAP1, RNF224, MEIG1, BRPF1, TRIML2, ERI1, ATAD2B, PNP, GIMAP4,
SOD2, RBPJL, C11orf96, FLT3LG, GABPB2, CDC20B, MRPL18, MAF, ZNF891, ADCY4, SH3PXD2B, ATG13, MSH6, SPG21, ZNF652, N4BP2L2, MYD88, CYP24A1, FBH1, MAP3K21, CCT6B, WFS1, TRIM38, GNAI1, GLIS2,
MAPK14, MLH1, C9orf72, FAT3, MROH8, SCRN3, APOL2, RARG, PIP5KL1, PWWP2A, KLK9, SNRPE, STIMATE-MUSTN1, KRT34, CENPM, ZDHHC16, TTI2, GPRASP3, NSA2, HPS5, PRR14L, ATXN7, FARP2, GJB1, CALU,
GUCD1, DONSON, TTLL6, HMGN5, SAMD12, HAGHL, PHLPP2, SHD, NSMCE3, TPBGL, TOP2B, CA9, COX6C, COG2, SIRT6, MICOS10, GBP6, ARB2A, BMAL2, PDE2A, SPRED1, HBA1, RBAK-RBAKDN, GABPA, SFR1,
FEN1, MEAK7, AIPL1, RAB7B, TDRD5, ZNHIT2, COMMD3, KIAA2013, MRPL34, CHAC2, TRMT10A, LHX3, ST6GALNAC3, LRP1B, RBM7, PTPN4, OR52B6, CUL1, VMAC, CYTH1, MKS1, ZNF341, ASPHD2, ZFAND6, SLC2A10,
PRKCD, ARL13B, ABHD11, PET117, POP7, SFXN5, H2BC5, TREX2, GOSR1, ELK4, MRPL51, DDX10, SLC7A8, IL5RA, GINS4, SLC27A2, HAUS6, TGFBI, TXNDC5, PSMA1, CIRSR, LTB4R, TBCB, ZNF138, RPL37A,
KATNB1, SCGB1D2, COPS2, ATRX, ZFP91-CNTF, FAM218A, C11orf91, SLC68A1, SIX4, MKKS, FZD4, LY6G6C, ANKRD13C, GNB1, ZNF267, CPT1C, RTKN2, PEX5, PUM1, RBM47, PITPNM3, ACTN1, ENTPD2, TCF4, CRTAP,
IFT70A, KMT2C, DPP10, MPP2, ILK, C15orf40, UBAP1, NAF1, SLC25A37, C11orf71, TRAPPC6A, NSFL1C, TAP2, CCDC191, MTMR14, PHF2, ULBP2, CTF1, IGFLR1, POR, TM6SF1, LRRC36, HOXB5, ATXN1L, E2F6,
SMARCD1, INHBA, SMIM30, UBR5, BTG1, SH2D3A, EBNA1BP2, C9, S100A10, TBCCD1, PLCB2, MDN1, EBF4, LSM3, BIN3, C5orf63, USP40, NSUN2, NIPSNAP1, NKAIN2, TMEM25, IGLV6-57, SLC35A2, TXNDC15, BCL7C,
TRIM21, KSR2, PTP4A3, POMP, LYLDT1, ADAM8, PRAG1, WDR33, MAN2C1, GNG10, POU4F1, HECTD2, DNAH8, SLC26A9, CDH4, SLC1A6, SLC17A5, THAP9, DGKD, INPP5A, NAP1L1, BNIPL, GPC5, KIN, AK8,
ZNF562, EXOC5, SLC22A8, COL24A1, INTS6L, CHORDC1, LRIG2, MRPL17, RAB24, NRG3, RFESD, SLC75A1, ARHGEF6, DENND6B, SAP25, DCP1B, TG, CHMP4B, HDGFL3, THAP6, ABHD1, GSPT2, SEPTIN1, RPL18A, C19orf67,
ANKRD17, NUP54, DUSP2, BIVM, C21orf58, DMRT2, KCNJ9, DCBLD2, PLPP6, COL6A5, VPS72, TMC8, POLR3A, SLC2A4, DYNC2H1, LMNA, SYDE1, FGFR3, TRAJ37, GREB1, TMEM92, BUB1, GPR20, SCMH1, CDIN1,
KCNK1, TGM5, KLHDC10, SND1, RUNDC3A, KRT5, ZNF320, ZNF561, NDEL1, NDUFC2, ERLN, NUDT15, KCNS2, ZNF311, ACAD10, THUMPD2, HSPH1, MPLKIP, OSBPL5, SLC17A7, ANXA5, SNIP1, PDE4C, HPS4, MARF1,
EXO5, REEP6, TGFB1I1, ERFE, FEZ2, MN1, CCNA2, TRIM68, MEX3B, ANKRD13D, SEMA6B, PPP1R26, FAM124B, CHRNB4, CDK16, RAPGEF4, MARVELD2, C3orf80, SRR, KLK10, USP4, TCAP, EPRS1, BCAN, BCL9L,
ZNF704, INTS1, CEP72, NLN, LIMD1, EPC1, NBR1, STK40, WARS1, ARMC8, SH3TC2, ZNF75D, BRINP1, PLA2G12A, SURF2, TRAJ7, TMEM222, KTI12, ORC1, MLX, MAP1B, SCD, IFIT3, TJP2, UNKL,
INO80D, LRP2, SMN1, ZNF746, LRCOL1, ZP4, SLC25A5, NUP93, SCN9A, CALM2, RHOC, EPC2, BIVM-ERCC5, CCDC43, KRTAP10-5, BAP1, NAGA, TTC39A, RBSN, GRIP2, TRIM33, CENPA, NRN1L, RILP, ADGRA2,
GPR160, GPATCH8, SNX4, ACP1, PLA2G4F, UBXN1, DAAM2, PDGFRL, SYNE2, SPAG4, TMED2, TM6SF2, FAR2, COL20A1, UBE2V2, MAP3K1, SAE1, IMPDH2, SEMA4G, HERPUD2, GPR75, SLC12A9, EPPK1, CORO2A, MFRP,
MPP4, SBNO1, COTL1, UTP25, LRATD1, ZNF354B, EFHD2, UBE2D3, DCTN6, TSLIG1, FAM20C, BBS1, ALKBH7, PEDS1, STAM, TPRKB, RNF185, GTF2E1, FXYD2, TTC1, IL6R, TFRC, DUSP8, LPIN3, HSPG2,
ATG4D, OR2AT4, CDK5RAP1, DYNLL2, NANP, ABHD8, AKAP8L, GCHFR, POLE2, RAB1B, ANKRD13A, U2AF1L4, ZNF318, SMG8, LAS1L, ARL11, RSPRY1, DAAM1, TPH2, MRPL33, C10orf55, IGLV3-10, ANPEP, PUS3, AP1S1,
MZB1, HINT3, G6PC1, KIF20A, PPIL4, NBPF12, GNG11, RAB40B, BET1, ADSS2, TACR1, DCN, AASS, CD2BP2, CLN6, MTX3, C1orf174, C1orf56, RBM4B, CNIH4, THAP5, AMZ1, LTN1, SYNGAP1, PLXNB3,
SLC35A4, ZNF331, JMJD4, ZNF343, LNPEP, MAPKAP1, DUSP13B, NAV1, TIGD1, MRPL3, TTC38, TEKTIP1, BAIAP2L1, DPP8, TMEM131, HYKK, KPTN, FAM193A, SLC16A12, LRRC63, SYNCRIP, TAS1R2, NCF4, GJC2, RNASEK-C17orf49,
PRSS51, MANEAL, TACC1, ANK3, MT2A, CITED4, COL13A1, RNF103, SRSF7, LCN12, GDI1, CCL27, MRPL9, NFKBIB, SLC25A32, AMOTL1, PRSS23, ARPIN-AP3S2, TAF3, HEXIM1, PLAC9, PNO1, CLIP1, XRCC5, ORC5,
WDR38, UNC13D, ATP5F1E, PSMD10, RBM14, PRXL2B, ZC3H4, ANKMY1, DBNL, SNRNP40, DUSP19, GOLM2, RERG, CELF6, STXBP5L, PPM1J, RHCE, FAXDC2, ADA2, FKBP1B, NMUR1, SYT1, FDXACB1, TMEM65, DNAJA1,
DARS2, HLF, CREBL2, KMT2B, TMEM229B, PPP4R1, ATP6V1G1, RBM26, ZBTB21, RBM12, DEF8, IGF2BP3, DPY30, EOGT, AOX1, MOB3A, FGFR1OP2, TMEM158, ARF3, SPRING, CAPRIN2, MOB4, TSLIG3C, TLX2, MICU1,
NEURL1, ZFYVE16, GTF2H4, VWA1, CREM, SAMD10, PITPNM1, TTC19, EFCAB12, ITGB1BP1, BAG4, GIMD1, MANSC1, DUSP12, TMEM234, CDC25C, ZMYM6, DNAJC30, PTPN7, SMCR8, CHCHD2, TMEM37, ACER3, VEGFD, SPOUT1,
LPXN, CKS2, TMEM35B, FGF7, ABCF3, NKAPL, WDR19, TMEM167B, ZC3H10, KLF7, DNAJC25-GNG10, ZNF765, RSRC1, EDN3, TGFB2, CLIC3, C8orf74, NUP98, MSI2, PDF, CRNKL1, PIANP, DNAAF4, SLC41A2, GJB3,
BKGD, HEMGN, SLC6A19, SEC14L2, SPATA13, TLCD1, SYMPK, HMGA2, MT1E, ZFP14, CTC1, PCNP, DGLUCY, HTATIP2, KGD4, ARMH1, ELAPOR1, HBG2, RBM8A, IMPA2, HINT1, IGFBP3, SLC43A3, ARFRP1, PSMC1,
STING1, CDK14, EIF3K, CRYZL1, TMPRSS11D, PIP5K1B, MAPK8IP3, ALAS1, SPATA6, SOD3, MARK4, C19orf38, EOLA1, TRABD2A, BLOC1S3, DEPDC7, CEP152, CS, SMARCD3, CCDC187, ZNF511, CDK9, RCOR2, PPP2R3B, PDHA1
